# catecholamine biosynthesis

Organism: Homo sapiens
Source: HumanCyc, ConsensusPathDB

Genes (4):
TH PNMT DDC DBH
